post-embryonic animal organ morphogenesis
Homo sapiens, miEAA, miRPathDB GO Biological process mature

microRNAs (4):
hsa-miR-125b-5p, hsa-miR-148a-3p, hsa-miR-214-3p, hsa-miR-34a-5p
